Downregulated gene sets in AR knockdown MCF7TAMR cells
Homo sapiens, Enrichr library Enrichr Users Contributed Lists 2020

Set type: gene lists contributed by users
Resource: https://maayanlab.cloud/Enrichr

Genes (1584):
TRPC1, NLN, AGO3, NEMP2, TRIM6, TMEM218, SLCO4C1, CHMP5, IRF5, MIOS, SFXN4, SLC7A1, CHCHD3, EZH2, ORC3, FDXACB1, MIR20A, PLP2, LYPLAL1, MOCOS, ATL2, YIF1B, CTAGE8, UPP1, TEX30,
SIPA1L2, TAF9B, SIRT5, VEZT, PTPDC1, NHS, SLC7A11, RGS2, TOP2A, ZNF395, TMEM232, PGRMC1, CUL2, DERA, DECR2, DIO3, DDX19B, EPHA2, NSMCE4A, EXOC7, TFAP2A, ISG15, PNO1, CCDC85B, ASTN1,
ERH, CKS1B, ADORA2B, LUC7L3, HPS5, PARP14, ZNF670, DNAJC10, ENPP1, TUBGCP3, GABPB1, VPS13A, RILPL1, PEX1, DONSON, TRNAU1AP, HBP1, THRB, SLFN5, FOS, HSPA12A, PHGDH, FTSJ1, FLCN, PSPH,
PDE12, LAMP2, PLS1, CTSL, BARD1, PHTF2, MRPL50, GPX4, ICA1L, CYBRD1, MTHFD2, EDN1, MTBP, ATXN1, TSHZ2, SPAG1, TNFRSF21, PDCL, NFE2L3, INTS6, MGST2, KCTD20, CENPN, MMD, APOBEC3H,
IDNK, CDON, ERLIN1, CLDND2, LIN52, CDR2, FBXL22, SRSF10, NR2C1, TMEM38B, NOAZFP, LIN7C, KIF11, KRTAP3-3, KLF7, TMEM185B, MPI, UHRF1, CNOT4, EMC1, CRIPT, CHAF1A, RMND1, NFXL1, CDC42,
ASPH, CENPL, PSMG1, ARIH1, STX17, AIG1, TCIRG1, CEP78, NHLRC3, DPH5, MBD4, DTL, ADPGK, DIDO1, SHMT1, PPM1A, CDCA5, INSR, NUP50, SULT2B1, DEPTOR, RELL1, CEP72, SCLT1, SDF2L1,
NAE1, CEACAM1, LARP1B, ATF1, MSI1, VPS37A, UBE3C, DENND1B, ZBTB25, PPM1B, CYB5A, ENDOD1, HACD3, IL20RA, MYL12A, BMP2, GALNT11, MRPL57, RIMKLB, RAB32, TMEM50B, SS18L2, PSG3, NR2C2AP, CLPP,
ZWILCH, ANG, GABPB2, CACYBP, TXNDC16, RAD52, RBKS, SAPCD2, FGF13, KLK6, TMEM161B, SPDL1, TMEM18, ERO1B, UBE2N, NEMP1, OSGIN2, SNRPGP15, RDM1, NOP9, GGH, HLTF, NDUFB6, MRPS16, ID2,
CEP89, CRACR2A, CCDC138, KIF20B, MRPL12, NDUFAF7, UBALD2, PSMC3IP, ETNK1, ADRA2C, PCDH1, FAM76A, SERTAD4, AGPAT5, ANKRD28, PRSS8, OTUD4, KIF14, MIS12, TEAD4, SDC1, FBXO9, MYL12B, DHRS3, SLC25A43,
ITGB3BP, MPZL3, UBL4A, SMIM12, SLC19A2, CNNM4, SLC38A10, ADAM15, HACD1, LRP5, MRPL4, GTF2H3, CHAF1B, CCNJ, CGRRF1, CMC1, NEIL3, ACSL3, ATP13A5, TERF1, CPOX, NRF1, APPL1, ATF3, NDUFAF4,
ORC1, PER1, ACOT7, MCM10, ACADSB, FBXO36, NUFIP1, DNAJC27, POLR1B, MACROD1, ACACA, KLHDC4, ADAT2, E2F8, KCNK5, RBM12, HMGB2, SRD5A3, TLCD1, MELK, HAUS3, DTX3L, HSPD1, MX2, MTFMT,
GLDC, GINS4, E2F6, APOBEC3B, APOBEC3G, CCDC78, PSG9, DPH6, SDHC, CDC27, RAB28, ESCO2, SMCHD1, LRRFIP1, CORO2A, IGFBP4, MCMBP, ING1, ZFAND1, ANGEL2, PGD, RAD51AP1, CCDC125, GNA13, ARL6IP6,
CEP57, NUP62, HIGD1A, ZBTB47, CTCFL, ATXN3, PIGX, LAMB1, KHDRBS3, SH2D1B, BZW2, DNAJC21, CDCA2, DNAJC25-GNG10, SRI, GK5, ARHGEF39, ABI1, SCLY, CD14, DHFR2, MAPK9, TBC1D7, AGTPBP1, IFNAR1,
KIF15, SLC6A6, FGFR2, KCNH2, ARL3, TSPAN14, ORC5, ZBTB38, BMP6, SPESP1, SSX2IP, SAPCD1, ZWINT, DDX43, CCNE2, RUBCN, TGFBRAP1, IFI27, OSTC, EHD4, MPPE1, TMEM64, TTK, UCHL5, TMEM97,
PSME1, CCDC91, KLF11, GATA2, CTAGE6, SERF1B, PUS7, CPAP, TCOF1, EEF1A1, CGNL1, ARMCX2, ANKRD46, TMBIM4, PCIF1, ETV4, COL18A1, SUZ12, PHLPP2, IL17RB, VAPA, AREG, FANCM, LIPT1, TK1,
SMC6, EMB, KLHL23, APOL2, PTPRK, TPM2, RCAN3, HMGB3, METRN, MAB21L3, HOXC9, PCK2, ERLIN2, MCM7, SGMS2, HINT3, LZIC, MKI67, PTK7, CDK2AP2, PLEKHG3, FAM234B, CARNMT1, BLOC1S6, VRK1,
CEACAM5, IQCC, BAG2, ESF1, ARHGAP29, FIGNL1, CA5B, DDX11L8, TAF4B, SCAMP1, GSTCD, LIG1, LNPK, CEP350, SLC38A1, CSGALNACT2, EIF4EBP2, TBCB, DSN1, SOWAHC, SNU13, NETO2, SPICE1, PGAM5, TGFBR1,
ADAM9, SPRYD7, HEATR5A, TTYH1, GFM1, DOK1, TRIP4, MCM8, FLOT1, NIPAL2, DR1, ASB13, ACVRL1, ADGRF4, IL15RA, OIP5, LRRC40, KDM1B, PAK1, USP37, TIAM1, GPR137C, LDLRAD3, MAGI1, FLVCR1,
CASP8AP2, SMAGP, NPAT, UBE2D2, GBX2, HYLS1, BORCS8-MEF2B, ARL6IP1, IRF6, PTPRJ, NRBP2, DIAPH3, FNDC3B, TIMP2, KLHDC10, ANXA9, MAP6D1, RBM17, AR, CBY1, CCNF, PPM1F, GPR19, KCNRG, METRNL,
CTAGE4, NOL9, SKAP2, TGFB2, PPP1R1A, SIAE, MDM4, LAS1L, PPA2, NUDT19, BUB1B, MDC1, TSLIG3A, VWA8, BPHL, COX15, NUF2, STK17B, CMSS1, BIRC5, RAB22A, CKAP5, THEM4, RPL39L, CLCC1,
PIM3, TMEM237, MTHFD2L, PPAT, SH3BP2, RHOQ, RPL27A, OCLN, ZNF251, POFUT1, FBXW2, IFIH1, ALG6, ALDH6A1, GOSR1, NFYB, SLC4A5, ABCC4, KCNN2, IFT56, DBIL5P, KCNG3, HMCES, ZNF136, FCMR,
GCFC2, JAGN1, TMEM14B, ATG10, ZGRF1, NUP210, ITPRIPL2, KLHL8, KMT5B, MNMIP1, UGGT1, EXOC4, XRN1, PLK4, CDCA3, DCLRE1C, EMP1, CHD1, KIAA0040, SLC25A37, SLC35C1, FAM107B, TRIM14, MNX1, HAUS1,
MTPN, MECR, PRPSAP2, CHORDC1, RFT1, MICAL3, PRIM1, PAK1IP1, EFCAB11, NDC80, FANCA, HOOK3, RUMY4, RAD23A, SMG1, NCAPH, TSLIG1, S100A14, RMND5A, SLC26A2, SLC7A2, ATL3, RAD18, SMC5, TMEM51,
ABCD3, CDT1, CCDC50, ASRGL1, CEP95, MIA2, ETS2, YIPF4, SH2D4A, HMGA2, RNASEH2A, NUP98, RGS16, HOMER2, CAND1, PDCD5, ALG10B, TFPI, MIS18BP1, KLHL28, MBD2, ICMT, FAM117B, SYVN1, PER3,
SAMD4B, CCDC51, ERI2, HOMEZ, ZNF267, SGK3, XIAP, NAB2, FAM8A1, ZBTB24, SRR, NDST1, PLEKHA8, DUT, CYLD, CHML, STARD4, RUMY3, GAL, ASPM, CCR2, PHIP, NCAPD3, B3GNT2, RITA1,
KCTD3, SRBD1, EME1, SAMD11, LRRK2, ZMYM1, PODXL, HIBADH, CTSV, TPM1, CTH, OR8G5, SDCCAG8, AMER1, NARF, GUF1, BUB1, NXT1, ARRB1, RHOBTB1, RBFA, NTHL1, PHF10, NUP88, KIF13A,
EZR, PRC1, PLEKHO1, GART, ADGRD1, TMEM106B, HES1, LARP1, SMC4, ZNF322, DTD2, CBX6, MMACHC, ESPL1, ASXL1, UBTF, GPRC5A, INIP, TACC3, TMEM245, TBL1X, NEK6, TIPIN, BMP4, CUTC,
MAPK8, SIX4, WDR11, POLR3G, GTPBP3, DEF8, WASL, USP31, SSR4, EIF4EBP1, ATE1, MAML3, CCSAP, EGR1, NCAPG2, PTPRE, DMC1, ORC6, JADE2, MAP3K5, NR4A1, PLEKHA8P1, KIF20A, PRDM5, LCOR,
SLC25A23, TRIM13, FANCD2, PANK3, KIF2C, TPRG1, NDRG3, SLC44A1, FOXD1, ORMDL3, TBC1D30, BDKRB1, GRK6, MXI1, EFEMP1, AFG2A, SMAD2, PTCD2, TCF19, SLC25A11, CLDND1, MPHOSPH6, NF2, RABGAP1L, CEP120,
KXD1, MLF1, CTSB, SKA1, ZNF880, CAPN5, RCCD1, CDC45, CRYZL1, SLBP, GRIK2, HYKK, RGCC, ULK3, SNX5, GPD2, DNAJC25, TMEM63C, TUBE1, APH1A, PPP2CA, ZNF566, TPCN1, DDX52, COQ3,
CHEK1, SASS6, MZT1, PDP2, APP, PTCH1, NUP93, ELK1, JDP2, ACTR6, B4GALT2, DMXL1, ALDH1B1, MX1, METTL8, LSM6, TMEM14EP, CDKN3, HMGB1, AUNIP, SPATA33, KLF3, REEP3, TGFBI, DCLRE1A,
DESI1, P4HA2, ZNF507, PXMP2, ENOPH1, MSMB, NUP62CL, COL13A1, TLE2, CDK6, DHFR, CDCA7L, DCAF5, CDC25B, CNKSR3, PLEKHA6, HSD17B4, AHNAK, SLC25A40, AJUBA, DOCK7, SNRPB, SLC25A18, ID3, TRIM59,
PARP12, DHRS2, EEPD1, MB21D2, RPRD1B, LRRIQ1, MAGT1, MYO19, SNAP23, NCOA3, RNF125, GPHRB, MBTPS2, SPC25, DHRS13, FANCB, PPM1K, PRELID2, NT5DC3, GFOD1, ZBTB2, SLC25A36, AHCTF1, SACK1A, SLC25A15,
SLC25A52, SPIN1, DAPK2, E2F3, ZDHHC13, CNTNAP2, POLQ, CEACAM6, MORC4, POLR3K, DUSP2, RUMY1, LGI2, HEATR1, PCNA, SFR1, HDAC2, WWP1, ACER3, BRCA2, ERI1, PCID2, FBXO4, SMC2, TRIB3,
CTHRC1, DDI2, TMEM68, TPD52, ANKH, MSL3, SKA2, BCL2L11, EPPK1, SLC25A51, LDLRAD4, CTDSPL2, GNB1L, ARAF, GALNT6, SSR3, SLC35A3, TBL2, RRM1, UBE2W, SHOC2, RPF2, RALGAPB, CENPQ, CENPK,
SPRY2, PRTG, APOL1, SPATS2L, USP15, USP13, ARPP19, BTG3, RECQL4, RNF170, RPS6KA5, PPP2R5A, LRRC14, PTGES2, BRCA1, GPT2, PASK, RCOR3, HIP1R, CD320, ABHD3, ZNF836, FBXO5, B4GALNT1, UNG,
ETFB, MCPH1, EWSR1, KNTC1, LRP11, NSUN5, MTRR, TMEM230, AASDHPPT, AURKB, HEMK1, CENPO, PYROXD1, IRF2BP2, TTF2, MASTL, RBBP7, HSPA5, ATAD5, TFB2M, BRD9, NLE1, CCDC14, SORL1, HJURP,
C8orf44-SGK3, SEC22A, NHSL1, SRFBP1, MND1, BIRC8, PIGK, ZNF644, GPHRA, WDR74, CEP152, NCKAP1, CREBRF, UBE2C, UBIAD1, CAMTA1, CALM3, MOSPD2, LYAR, BEND3, YAF2, NSUN5P2, NMU, DFFA, TBCEL,
HELQ, XPNPEP3, EDEM1, SLC16A7, KAZN, NCOA7, CEP76, ALDH18A1, ASF1B, NUSAP1, RNMT, ANXA3, KLHDC2, VKORC1, CITED1, UAP1, B3GALNT2, ECI2, OBSL1, RAD1, KIF3B, BORA, CLHC1, RPUSD2, VPS36,
TTC39C, MTERF3, TXNDC12, FADS1, MYADM, TMCO6, WBP4, DNAJC6, FBXO21, ZDHHC20, TIFA, AZI2, NCAPG, EXPH5, PBK, ECE2, CALML5, SRXN1, MCM6, SSH2, ZCCHC10, CA12, THRA, EFL1, POLD3,
KDSR, FBXO11, CXADR, TPM4, TMEM14C, PALB2, RMI2, PTDSS2, HSPA13, DARS2, SRF, GPR63, UROS, DNAH14, PDSS1, DSCC1, DCK, RXRA, USP47, FKBP14, PTBP2, DSG2, RFC3, RRP15, TGDS,
LATS1, ANO6, PRKCH, SLC39A6, PCMTD1, APOBEC3F, SLC16A6, RRM2, PEG3, ACVR2B, FZD7, NAPRT, NMNAT1, TMEM128, CEACAM7, SEL1L3, ASS1, CA8, PDZRN3, AMOTL2, ZNRF2, SACK1D, XRCC2, DUS4L, POLE,
CCDC183, SLC25A4, DEPDC1B, COX20, MAK16, PRKAR2B, RPA3, GXYLT2, FRA10AC1, CCNA2, ZNF124, HERPUD2, POLE2, EFHD1, DHTKD1, GPANK1, MID1IP1, UGGT2, CRKL, RTN4, ZNF665, DGKE, RCC1, EDN2, HELLS,
RHEB, UBE3B, MBOAT2, ANKFY1, GCAT, REPS2, XTBD1, GEMIN5, CLCN4, NOP14, SMC3, ARHGAP28, CDC42EP4, SLC15A4, ZDHHC12, HRK, TAPBP, UBQLN1, TWF1, RCBTB1, SMAD9, LBR, ALG2, FKBP11, CEP41,
ZNF511, PDE4A, ZNF25, TMTC1, HMMR, CKAP2L, CYFIP1, NIF3L1, FEN1, ANAPC7, CNOT10, HOOK1, IER5L, HAUS7, SMIM8, HOXC11, ABCB10, FAN1, TMEM60, SLC30A1, MOB3B, SPTSSB, CDC20, ZNF235, EXO1,
PMS1, CREM, CDK1, TMEM205, KCNN4, TMTC3, PRADC1, UBE2E3, STIL, EEF1B2, IGFBP5, PLXND1, PCNX4, CDKN2C, CCPG1, IKZF5, SGPL1, PINX1, INTS12, LMBRD1, MIA3, BIRC2, AIMP1, CD55, ARHGAP21,
ADCY5, PARP9, SLC5A6, ZMIZ1, NIPA1, PDIA3, TMEM39A, RAPGEF5, ZCCHC4, LMAN2L, TRIP13, PRRC1, CBX2, CHEK2, MMGT1, ALS2, NSD1, FBXO38, GRSF1, AIF1L, MSH6, SLC39A10, ZBTB8A, HP1BP3, LMNA,
ARHGEF10, CMPK1, CLSPN, SNRNP27, SDR16C5, RHOV, CSNK1D, RMI1, TICRR, DBP, TSPAN6, SLC6A8, PKMYT1, NSMAF, FAM161A, CDCA8, CEBPA, TJP1, APOBEC3D, LNP1, HPS3, SLC36A4, SLC35F6, PCYOX1L, PEX3,
YEATS4, PUSL1, CALML4, CNPY3, OGFRL1, WIPF2, ZNF367, PRDX4, ALG10, URB2, PHF20, IER2, S100A9, PGP, EIF4E, CENPE, ARNT, UBE2A, ARHGAP11A, SNRPG, ZNF841, PATZ1, EEF1A1P5, CEP128, PHB2,
ELOVL6, CCP110, PSG8, ID4, PDLIM7, MMS22L, CEP68, ACADM, SERTAD2, KHDC1L, CHST15, ZNF750, UQCC1, DCUN1D3, ANKRD9, LIMCH1, DDX31, PTPRU, LGALS1, RWDD2B, ECT2, ZBTB5, MBP, ARHGAP45, MRE11,
DENND6A, RNF111, UQCC3, TMEM209, ANKRD26, WDR12, TMED4, TDRKH, IRF2, CDKN2D, CARS2, DCP1A, AGA, CDC50B, CTAGE1, UQCRB, ETV6, EAF2, SLCO2A1, PIGL, FURIN, MCUR1, PWP1, DLX2, PSMB2,
JOSD1, P4HA1, TMEM192, KNOP1, METTL1, PDLIM5, LMBR1, RACGAP1, MBOAT7, SPRY4, ULK4, ZNF160, MTPAP, SGO1, CENPF, SMIM13, RPS2, IFI27L2, DDX11, FAM111A, ARID1A, ATG5, CDC42EP2, RTKN2, TGOLN2,
ERMARD, CGREF1, ARSK, TTI1, FRMD8P1, SLC25A19, ZNF239, TGS1, SEC63, ETFBKMT, PDK3, TEX19, HMG20A, CDC14A, CDC6, MAP7, ARSB, NPEPL1, TMEM267, GPR180, CD2AP, ZNF652, GMPPB, WNT6, IDS,
USP1, SMCO4, SH3TC1, ERCC6L, NRARP, FAM167A, AXIN2, NUP155, DLGAP5, MGLL, TMTC4, NBN, MARS2, PDP1, HAUS5, RDH11, HEY2, POC1A, BRIX1, RHEBL1, UTP15, ISG20, DNAJC24, SLC20A1, GNPNAT1,
SEPSECS, FAM131C, OSBPL1A, PCGF5, ANAPC5, ZCCHC9, CFAP263, PRDM6, KLHL12, NREP, RNF148, KCTD6, SIKE1, KRT81, FBXL4, SLC29A1, TP73, ANKRD40, BCAP29, RAPGEF2, EXOSC5, DDX28, CCDC107, UBE2T, MANEA,
HDGF, CDC25A, TAGLN2, DDX12P, DLAT, TMEM182, GALNT3, CLIC4, RPIA, APTX, NDUFAF6, TBL1Y, PHF19, PSG7, ENAH, BLM, SGO2, SOAT1, ST6GALNAC6, SDE2, NDUFA8, FAM20C, SPTBN1, HFM1, CTAGE15,
PNN, CCDC150, FN3KRP, NET1, GINM1, CXXC4, FANCI, SGCB, ALG5, ASCC3, LYRM7, AK2, CLDN7, LIN7B, GLO1, ING2, MSRB2, ARFIP2, CENPU, UACA, PSIP1, RIDA, GPN3, TMEM14DP, KGD4,
PARG, TMEM41B, TROAP, TIMM10, PSG1, ING5, HSD17B12, PFDN1, DNA2, RIOK2, NEK2, TAP2, RAB3IP, TMEM126B, LRP12, LMNB1, BAG4, CDC16, DOK7, CDC25C, UBE2NL, ATP6V0A2, MRPL24, ATAD2, NUP43,
NDC1, OVOL1, ID1, RAD54B, AP5M1, CAMLG, CCDC7, EDARADD, SPA17, NDFIP2, PMAIP1, MTFR2, BPNT1, RBMX, TMPO, KNSTRN, RGMB, SUV39H2, RUMY2, ITGA2, ISCA1, ELK3, ERBIN, CA14, MED30,
BBS7, TIMM9, SPRY1, USP48, LRRCC1, SLC35G1, FOXN2, GEN1, SLC10A3, DEPDC1, KIFC1, TMX3, COX11, FRMD8, TMEM120B, CPD, STRN, GMNN, OXNAD1, R3HDM2, MRNIP, ATP2C1, KHDC1, USP45, RALA,
GEMIN2, PXK, ARMC8, L2HGDH, TSKU, CKLF, C1QL4, CCDC122, SGPP2, NEK4, MAD2L1, MCUB, LMAN1, ZIC5, SLC13A3, RAD51, ERO1A, DDHD2, PPP2R3B, GPR37L1, LIFR, LIAS, ZFAS1, CFLAR, SKA3,
IL13RA1, TESMIN, IFI27L1, UBR3, GPRC5C, PRSS23, UBE2M, RHNO1, NUP85, TRIM25, TAF1A, SOX9, SUGT1, CDCA7, RAB11FIP1, FZD3, SIGIRR, MRPS26, CTAGE9, CENPW, TAOK3, SPRED1, IVNS1ABP, ZNF142, ATP2C2,
MIR15A, MEF2B, CDCA4, PLAA, RPGRIP1L, PSG6, TFAP4, ARHGAP35, RUNX2, TTC9, PHF5A, KATNBL1, PCOLCE2, UMPS, KCNMB2, SERF1A, DLD, SHCBP1, SAP30, KCNS3, HACL1, DDIAS, CBX5, PCYT2, UBXN2A,
RAD54L, TMEM87B, PSG4, ZNF347, NDFIP1, CD164, MFAP3, ZP3, FANCG
